Hypophosphatemic Rickets
Rattus norvegicus, Rat Genome Database disease ontology annotations

A disorder characterized by HYPOPHOSPHATEMIA; RICKETS; OSTEOMALACIA; resulting from lack of phosphate reabsorption by the kidneys and possible defects in vitamin D metabolism.

Identifier: DOID:9001458
Synonyms: Acquired Vitamin D Resistant Rickets; Hypocalcemic Vitamin D Resistant Rickets; Hypophosphatemia, Vitamin D-Resistant Rickets; Hypophosphatemic Ricket; Hypophosphatemic Vitamin D Resistant Rickets; Vitamin D-Resistant Rickets
Parent terms: is a hypophosphatemia; is a rickets
Child terms with annotated genes: Familial Hypophosphatemic Rickets (11)
Evidence codes: ISO sequence orthology

Genes annotated directly (11):
- Clcn5 (Cl-/H+ antiporter 5): ISO from ClinVar PMID:10469281
- Ctns (cystinosin, lysosomal cystine transporter): ISO from ClinVar PMID:25741868
- Enpp1 (ectonucleotide pyrophosphatase/phosphodiesterase 1): ISO from ClinVar PMID:10480624
- Fam20c (FAM20C, golgi associated secretory pathway kinase): ISO PMID:22615579
- Fbn1 (fibrillin 1): ISO from ClinVar PMID:25741868
- Fgf23 (fibroblast growth factor 23): ISO PMID:14988389
- Gatm (glycine amidinotransferase): ISO from ClinVar PMID:25741868
- Phex (phosphate regulating endopeptidase X-linked): ISO from ClinVar PMID:10439971; ISO from ClinVar PMID:10737991; ISO from ClinVar PMID:11004247
- Slc34a3 (solute carrier family 34 member 3): ISO from ClinVar PMID:16199547
- Vdr (vitamin D receptor): ISO from ClinVar PMID:10204116; ISO from ClinVar PMID:21168462
- Wdr72 (WD repeat domain 72): ISO from ClinVar PMID:19853237

Further genes annotated to more specific terms (4):
Pth, Bglap, Dmp1, Slc34a1
